InterPro Predicted Protein Domain Annotations
Organism: Homo sapiens
Source: Harmonizome
Protein domains predicted for gene products based on sequence similarity to known domain signatures

## Involucrin
Genes: IVL

## Mucin-1
Genes: MUC1

## Domain of unknown function DUF4149
Genes: TMEM205

## AMP deaminase 2
Genes: AMPD2

## Centrosomal CEP44 domain
Genes: CEP44

## Neuroligin-3
Genes: NLGN3

## Mannosyltransferase, DXD
Genes: PIGM

## Progesterone receptor
Genes: PGR

## Neuropeptide B/W receptor 2
Genes: NPBWR2

## Protein of unknown function DUF716 (TMEM45)
Genes: TEDDM1, TMEM45A, TMEM45B

## Protein of unknown function DUF3677
Genes: INTS1

## Protein Unc-13 homologue C
Genes: UNC13C

## Protein of unknown function DUF1077, TMEM85
Genes: EMC4

## Protein S100-A3
Genes: S100A3

## Neuroligin-2
Genes: NLGN2

## Protein of unknown function DUF2678
Genes: TMEM243

## P2Y11 purinoceptor
Genes: P2RY11

## Protein disulphide-isomerase A4
Genes: PDIA4

## Neuromodulin (GAP-43)
Genes: GAP43

## Peptidase M20, dimerisation domain
Genes: ACY1, CNDP1, CNDP2, PM20D1, PM20D2

## Immortalization up-regulated protein
Genes: C19orf33

## Nociceptin
Genes: PNOC

## Exostosin , C-terminal
Genes: EXT1, EXT2, EXTL1, EXTL2, EXTL3

## Beta-N-acetylglucosaminidase
Genes: OGA

## P2Y2 purinoceptor
Genes: P2RY2

## Protein S100-A14
Genes: S100A14

## Norrie disease protein
Genes: NDP

## CXC chemokine receptor 6
Genes: CXCR6

## Peptidase M1, aminopeptidase B
Genes: RNPEP

## Ryanodine Receptor TM 4-6
Genes: RYR1, RYR2, RYR3

